Compound: TFMPP
Species: Homo sapiens
Database: DGIdb

Targets (8):
- HTR1B (5-hydroxytryptamine receptor 1B): agonist; GuideToPharmacology
- HTR1D (5-hydroxytryptamine receptor 1D): agonist; GuideToPharmacology
- HTR1E (5-hydroxytryptamine receptor 1E): agonist; GuideToPharmacology
- HTR1F (5-hydroxytryptamine receptor 1F): agonist; GuideToPharmacology
- HTR2A (5-hydroxytryptamine receptor 2A): agonist; GuideToPharmacology
- HTR2B (5-hydroxytryptamine receptor 2B): agonist; GuideToPharmacology
- HTR2C (5-hydroxytryptamine receptor 2C): agonist; GuideToPharmacology
- HTR6 (5-hydroxytryptamine receptor 6): agonist; GuideToPharmacology
